Transcription factor: E2F4 (E2F transcription factor 4)
Species: Homo sapiens
Database: ChEA3, GTEx co-expression library
Content: the 300 genes whose expression follows the factor's most closely across GTEx samples

Co-expressed genes (300):
RAVER1, TNIP2, NOP2, PCNX3, THOC6, WDR46, SERINC1, SNRPB, DAXX, CHFR, NORAD, PFN1, U2AF2, CSNK1D, RAB6A, WRAP73, WDR55, TOE1, SCAMP1, POLD1, USP46, POLR1C, WDFY3-AS2, ADGRL3, ATP13A1,
TEPSIN, MAGI2, BDNF-AS, DDX23, EIF4A1, FAM168A, SLC52A2, ACBD5, ALDH5A1, ZNF384, TRIM23, FBXW11, ABT1, MAPRE2, PPP4C, SF3B4, SCAPER, OPHN1, NT5C, SNRNP40, QTRT2, HDAC1, PCDH9, IGIP, C14orf119,
TRABD, HNRNPAB, NDOR1, CADM2, NOP56, PNKP, WDR47, BRMS1, GET1, MGAT1, ATAD3B, DDHD2, AUP1, PPP2R2B, MOCS2, AKTIP, PUS1, CAPN15, RNF11, PTBP1, FBXL17, MYCBP, NDRG2, GRID1, TSR2,
HNRNPF, NCAM2, DLG2, GPM6B, INTS15, ANKRD46, U2AF1, THRA, EPS15, LANCL1, RFTN2, PUM3, RAB40B, SCD5, PAAF1, TMEFF1, PJA2, SEC24C, RNF31, POLG, DAZAP1, PPP2CB, SLC6A1, TRADD, ORMDL2,
WASF3, AEN, POU3F2, QKI, ANKS1B, ABI2, B4GALT3, IL17D, CTNND2, CLK2, HABP4, NCLN, GTPBP2, GSDMD, DPYSL2, DCLK2, APEX2, SEPTIN7, SKIC2, POLR2H, INTS9, PPP2R2C, WRAP53, LSAMP, GCN1,
SCOC, NADSYN1, AASDHPPT, ERBB4, NALCN, PPAN, BAX, TOMM20, ATL1, PFN2, PHYHIPL, ENTR1, APBA1, POLR1H, DPP3, ADPGK, PEA15, ALG3, RPIA, ARPC1B, SYT11, ARNT2, BAK1, NPAS3, RNF4,
PTPRA, GPRC5B, VPS16, PSME2, POU3F3, NRG3, DDX39B, OTUD6B-AS1, SBNO2, ACIN1, GGA3, CAMSAP2, PREPL, MIR9-2HG, FAM149B1, FRS2, CLIC1, SLC35F1, RBSN, TOR3A, ARHGEF9, IRAK1, DHX16, ADCY8, ARHGDIA,
VXN, FAM120C, PSME1, PHLPP1, NLGN1, PCYT1B, MEGF10, NDST2, BCL2L12, ADORA1, OMG, GLRB, ATP1A2, TPPP, RRP9, PTPRZ1, ALDH16A1, PPP5D1P, ATP9A, ALDH7A1, TMOD2, EPN2, PPFIA2, C12orf76, TYK2,
KCNIP1, NUCKS1, MDGA2, GLUD1, CHPF2, NFATC2IP, C18orf32, RTN4, TCEAL7, DTNA, CCDC142, RAP2A, ARHGEF26-AS1, ENOPH1, CYB561D2, LYRM9, FEZ1, GDF1, EPB41L1, NCAM1, LIFR-AS1, TXLNA, NTRK2, ALYREF, LOH12CR2,
MVP, AGAP1, PHACTR3, LINS1, HDHD2, NECAB1, LRRTM2, PTPN11, GRIA3, REEP5, LSM8, FAM181B, WDR4, OSBPL1A, LRRC4C, CSPG5, FAM174C, BRWD1, KLHL32, WDR7, BAALC, LMBRD1, BBS2, EDEM2, OCIAD1,
KIFAP3, GRM3, ZNF202, NKIRAS1, TNFRSF1A, MTURN, NLGN3, MTSS2, KIF21A, PRNP, BRPF1, NGRN, GNAO1, MFNG, HEPACAM, TSPAN7, PSMB8, HMGCLL1, TRMT1, SCARNA12, CRBN, GABARAPL2, MT3, PTK2, SLITRK2,
CNTN1, FLAD1, LHFPL3, ZNF513, SP140L, EXOC6B, TMEM14A, SERP2, FRA10AC1, MAP4, BEX4, DYNLL2, HCN2, KIF1B, HACE1, SPAG16, GPRASP3, HAUS8, FUNDC1, TRAF7, PPP1CA, FAM171A1, WWOX, RMC1, DIPK1C
